# CHST3-related skeletal dysplasia

Organism: Homo sapiens
Source: Orphanet rare diseases and associated genes

CHST3-related skeletal dysplasia is a very rare bone disorder characterized clinically by short stature of prenatal onset; dislocation of the knees, hips or elbows; club feet; limitation of range of motion of large joints; progressive kyphosis; and occasional scoliosis. In a few patients, minor heart valve dysplasia has also been described. Intellect, vision and hearing are normal.

Associated genes (1):
- CHST3 (carbohydrate sulfotransferase 3): disease-causing germline mutation(s), PMID:20830804 PMID:21882400

Identifier: ORPHA:263463
Parent terms: is a Congenital disorder of glycosylation-related bone disorder; is a Primary bone dysplasia with multiple joint dislocations; is a Disorder of O-xylosylglycan synthesis
